tRNA metabolic process
Candida albicans SC5314, Gene Ontology annotations

The chemical reactions and pathways involving tRNA, transfer RNA, a class of relatively small RNA molecules responsible for mediating the insertion of amino acids into the sequence of nascent polypeptide chains during protein synthesis. Transfer RNA is characterized by the presence of many unusual minor bases, the function of which has not been completely established.

Identifier: GO:0006399
Synonyms: tRNA metabolism
Parent terms: is a RNA metabolic process
Child terms with annotated genes: tRNA processing (74); tRNA transcription (5); tRNA decay (8); tRNA aminoacylation (38)
Aspect: biological process
Evidence codes: IBA biological aspect of ancestor

Genes annotated directly (2):
- CAALFM_C302880WA (uncharacterized protein): involved in, IBA
- DTD2 (D-tyrosyl-tRNA(Tyr) deacylase): involved in, IBA

Further genes annotated to more specific terms (125):
- ABP140 (Abp140p)
- ALA1 (alanine--tRNA ligase)
- BUD32
- CAALFM_C101150CA (tRNA methyltransferase)
- CAALFM_C101160CA (exosome non-catalytic core subunit)
- CAALFM_C101530CA (arginine--tRNA ligase)
- CAALFM_C104030WA (aspartate--tRNA ligase)
- CAALFM_C104530CA (tRNA (uracil) methyltransferase)
- CAALFM_C105610WA (glutamyl-tRNA(Gln) amidotransferase subunit)
- CAALFM_C106540CA (exosome non-catalytic core subunit)
- CAALFM_C108140WA (uncharacterized protein)
- CAALFM_C109390WA (tRNA dimethylallyltransferase)
- CAALFM_C109790CA (TRAMP complex RNA-binding subunit)
- CAALFM_C111160CA (ubiquitin-related modifier)
- CAALFM_C112240CA (putative alanine--tRNA ligase)
- CAALFM_C112480WA (uncharacterized protein)
- CAALFM_C112570CA (Elongator subunit)
- CAALFM_C112820CA (DNA-directed RNA polymerase core subunit)
- CAALFM_C113030CA (cysteine--tRNA ligase)
- CAALFM_C114330WA (tRNA-5-taurinomethyluridine 2-sulfurtransferase)
- CAALFM_C200820WA (uncharacterized protein)
- CAALFM_C201510CA (tRNA(adenine34) deaminase)
- CAALFM_C202420CA (tRNA dihydrouridine synthase)
- CAALFM_C205670CA (tRNA splicing endonuclease subunit)
- CAALFM_C206480WA (tRNA (guanine(9)-N(1))-methyltransferase)
- CAALFM_C209160WA (exosome non-catalytic core subunit)
- CAALFM_C209500WA (tRNA dihydrouridine synthase)
- CAALFM_C209960WA (thiosulfate sulfurtransferase)
- CAALFM_C210820CA (tRNA methylation protein)
- CAALFM_C300420WA (tRNase Z)
- CAALFM_C302840WA (RNA-binding protein)
- CAALFM_C303840CA (cleavage polyadenylation factor subunit)
- CAALFM_C305800WA (tRNA splicing endonuclease subunit)
- CAALFM_C307400WA (tRNA methyltransferase)
- CAALFM_C400740WA (ribonuclease P/MRP protein subunit)
- CAALFM_C400810CA (putative N(6)-L-threonylcarbamoyladenine synthase)
- CAALFM_C400880WA (tRNA adenylyltransferase)
- CAALFM_C401500WA (uncharacterized protein)
- CAALFM_C403040WA (DNA-directed RNA polymerase core subunit)
- CAALFM_C403140CA (Elongator subunit)
- CAALFM_C403730CA (tRNA (guanine) methyltransferase)
- CAALFM_C403740WA (exosome non-catalytic core subunit)
- CAALFM_C403830WA (tRNA (guanosine(18)-2'-O)-methyltransferase)
- CAALFM_C404810CA (tRNA (guanine46-N7)-methyltransferase)
- CAALFM_C406290WA (chromatin DNA-binding EKC/KEOPS complex subunit)
- CAALFM_C407060WA (DNA-directed RNA polymerase III core subunit)
- CAALFM_C500620WA (uncharacterized protein)
- CAALFM_C501610WA (pseudouridine synthase)
- CAALFM_C504710WA (glutamyl-tRNA(Gln) amidotransferase subunit)
- CAALFM_C600390WA (putative serine--tRNA ligase)
- CAALFM_C601050WA (tyrosine--tRNA ligase)
- CAALFM_C602290CA (putative tRNA 4-demethylwyosine synthase)
- CAALFM_C602350CA (pseudouridine synthase)
- CAALFM_C604510CA (uncharacterized protein)
- CAALFM_C604530CA (uncharacterized protein)
- CAALFM_C700130WA (tRNA-specific adenosine deaminase)
- CAALFM_C702340CA (uncharacterized protein)
- CAALFM_C703640CA (asparagine--tRNA ligase)
- CAALFM_C703660CA (proline--tRNA ligase)
- CAALFM_C703990CA (putative tRNA acetyltransferase)
- CAALFM_CR00670CA (tRNA:m4X modification enzyme)
- CAALFM_CR03110WA (glutamate--tRNA ligase)
- CAALFM_CR03160WA (tRNA methyltransferase)
- CAALFM_CR03200CA (ribonuclease P/MRP protein subunit)
- CAALFM_CR03350CA (uncharacterized protein)
- CAALFM_CR03400WA (isoleucine--tRNA ligase)
- CAALFM_CR04240CA (ribosome biosynthesis protein)
- CAALFM_CR04300WA (tRNA (cytosine-5-)-methyltransferase)
- CAALFM_CR08940WA (tRNA 1-methyladenosine methyltransferase subunit)
- CDC60 (leucine--tRNA ligase)
- DED81 (asparagine--tRNA ligase)
- DPS1-1 (aspartate--tRNA ligase)
- DUS4 (tRNA dihydrouridine synthase)
- ELP3 (Elongator subunit)
- FMT1 (methionyl-tRNA formyltransferase)
- FRS1 (phenylalanine--tRNA ligase subunit beta)
- FRS2 (phenylalanine--tRNA ligase subunit alpha)
- GLN4 (glutamine--tRNA ligase)
- GRS1 (glycine--tRNA ligase)
- GUS1 (glutamate--tRNA ligase)
- HMA1
- HTS1 (histidine--tRNA ligase)
- ILS1 (isoleucine--tRNA ligase)
- KRS1 (lysine--tRNA ligase)
- KTI12 (Kti12p)
- LHP1 (Lhp1p)
- LIG1 (tRNA ligase)
- MES1 (methionine--tRNA ligase)
- MSF1 (phenylalanine--tRNA ligase)
- MSK1 (lysine--tRNA ligase)
- MSM1 (methionine--tRNA ligase)
- MST1 (threonine--tRNA ligase)
- MSW1 (tryptophan--tRNA ligase)
- MTO1 (tRNA modification protein)
- NAM2 (leucine--tRNA ligase)
- NCS2 (Ncs2p)
- POP3 (Pop3p)
- POP4 (RNase P/RNase MRP complex subunit)
- PRS (putative proline--tRNA ligase)
- PUS4 (pseudouridine synthase)
- RAT1 (ssRNA exonuclease)
- RIT1 (tRNA A64-2'-O-ribosylphosphate transferase)
- RPC11 (DNA-directed RNA polymerase III core subunit)
- RPC53 (DNA-directed RNA polymerase III subunit)
- RPO26 (DNA-directed RNA polymerase core subunit)
- RPP1 (RNA-binding RNA processing protein)
- RPR2 (ribonuclease P protein subunit)
- RRP42 (exosome non-catalytic core subunit)
- RRP6 (exosome nuclease subunit)
- SEN15 (Sen15p)
- SEN2 (tRNA splicing endonuclease subunit)
- SES1 (serine--tRNA ligase)
- SMM1 (Smm1p)
- SNM1 (Snm1p)
- SPL1 (Spl1p)
- THG1 (tRNA guanylyltransferase)
- THS1 (threonine--tRNA ligase)
- TPT1 (tRNA 2'-phosphotransferase)
- TRM1 (tRNA (guanine26-N2)-dimethyltransferase)
- TRM12 (Trm12p)
- TRM9 (tRNA (carboxymethyluridine(34)-5-O)-methyltransferase)
- TYS1 (tyrosine--tRNA ligase)
- UBA4 (Uba4p)
- VAS1 (valine--tRNA ligase)
- WRS1 (tryptophan--tRNA ligase)
